# NCIH508 LARGE INTESTINE

Organism: Homo sapiens
Source: Enrichr library Cancer Cell Line Encyclopedia
Set type: genes highly expressed in a cancer cell line relative to other lines
Resource: https://portals.broadinstitute.org/ccle/home

Genes (258):
AMN SLC6A7 ADPRHL1 NHERF4 CNNM4 DAPK2 CLRN3 ZNF865 TEPSIN HOTTIP NOX1 LGALS4 NPBWR1 SLC23A3 LOC100506247 LOC100616668 CLCN2 KRT3 USHBP1 TSEN2 DAGLA SLC23A1 CELA2A LHFPL3 POFUT1
NBR2 NPFF DGKQ XK PPP1R1B LOC170425 VIL1 LOC100505928 TRABD2A FAM3D DPEP1 RNF151 KLC4 LOC641467 SLC46A1 ZNF205-AS1 PKDCC LOC100130872 PHYKPL TREH NEUROG3 VWA8 KCNQ1 BCL2L14 PNLIPRP2
ARHGAP26 MYOM3 SPATA13 SAMD5 ARHGAP5-AS1 LOC100506802 NAT2 LOC285692 EPS8L3 LOC100506860 LOC100506629 LOC100132234 ANKRD40CL SYNDIG1L A1CF ILDR1 SEMA4G AP4S1 CHP2 ABCC6 NXPE4 NAT9 UTP14C CATSPERD UGT2B17
LOC100216546 GPR35 MYO1A LOC100506075 HEPH CDHR5 TLDC2 CEACAM7 CALML4 SHROOM4 DLL4 LRRC31 SPINK1 ATP2C2 HSD11B2 LRRC19 CDHR1 ZDHHC11 MYO15B LOC100506373 GPD1 FER1L6-AS1 DHRS12 RNF186 CDX1
OSBPL7 CAPN8 CCDC191 SPATA6L FCGR3B TPTE2P6 AOC1 TMPRSS2 N4BP2L2 MYO7B ENGASE TRAV40 LOC100505904 TAC3 PRAP1 SEC16B EVPL MYH14 HNF1A ANO9 LOC100128893 NAT8B RNF43 PMFBP1 AOAH
TINAG DNAAF8 LOC285796 RETNLB SLC12A9 SLC35D3 PEX16 TRIM66 ARHGAP5 SLC44A4 INPP5J LY6G6E GPA33 ACAD10 GUCY2C FBXL8 ERICH4 MEP1A ASCL2 PGBD4 SPIRE2 ACE LOC100506571 NUBPL FGF6
RHO GPR15LG LOC646627 USH1C CEL LOC100507530 AIFM3 NEU4 SCFD1 CD300LD-AS1 PLCD3 LOC100505933 SEMG1 PTPRD PIGZ TBX6 FUT2 THRA LOC100505986 DTD2 B3GNT8 PHGR1 HNF4A NR1I2 HECTD1
CDX2 TRIM15 LOC100288198 SACK1E SLC5A1 GPR37L1 PLA2G4F HR MUC12 MOGAT3 MUC2 CFTR CRYL1 IHH CASP5 LRRC66 RUBCNL DRC9 ABHD12B LINC03040 HOXB1 NANOS3 ZMYM2 DQX1 SLC26A3
KRT20 LOC100289019 LGI4 CRHR1 SLC39A5 GUCY1B2 CRB2 PTPRO ACADS CYP2W1 IL33 MLXIPL LOC51145 FUT3 SPAM1 MUC3A TAAR2 LY6G6D ALDH1B1 SI LCN15 PLEKHM1 LMTK1 KLHL31 CEACAM5
NAT8 BICDL2 CDH17 ATP10B SLC3A1 COG3 LOC644794 TFF3 SLC51B LOC100506485 LRATD1 LOC100652861 BATF2 TTTY14 OR2F1 FABP1 LOC723809 ARHGEF10L DUSP18 NUDT16L2P MUC13 HPYR1 C1QTNF12 INS SLC22A3
RAPGEFL1 MTRF1 PLCH2 NXPE1 TDRD6 PERM1 EPB41L4B PPP1R14D
